Organism: Mus musculus
Source: Mouse Genome Informatics, Mammalian Phenotype annotations of single-gene genotypes

Genes whose perturbation gives this phenotype (3):
- Dbnl (drebrin-like): Dbnl<tm1Jwnd>/Dbnl<tm1Jwnd> PMID:16601697
- Memo1 (mediator of cell motility 1): Memo1<m1Will>/Memo1<m1Will> PMID:26746790
- Myh10 (myosin, heavy polypeptide 10, non-muscle): Myh10<tm3.1Rsad>/Myh10<tm3.1Rsad> PMID:24825879

Further genes annotated to more specific terms (2):
Bpnt1, Parva

Phenotype: generalized edema
generalized abnormal accumulation of fluid beneath the skin, or in one or more cavities of the body
Identifier: MP:0013807
Synonyms: generalized oedema; generalized tissue edema; generalized tissue oedema
Parent terms: is a edema
Child terms with annotated genes: anasarca (2)
